Organism: Caenorhabditis elegans
Source: WormCat

Genes (75):
- abl-1 (F-actin binding domain-containing protein;Tyrosine-protein kinase;Tyrosine-protein kinase abl-1)
- B0252.1 (Protein kinase domain-containing protein)
- C03B1.5 (Putative tyrosine-protein kinase C03B1.5)
- C18H7.4 (Tyrosine-protein kinase)
- C25A8.5 (Tyrosine-protein kinase)
- C34F11.5 (Tyrosine-protein kinase)
- C35E7.10 (Tyrosine-protein kinase)
- C55C3.4 (Tyrosine-protein kinase)
- cam-1 (Tyrosine-protein kinase receptor cam-1)
- csk-1 (Serine-threonine/tyrosine-protein kinase catalytic domain-containing protein;Tyrosine-protein kinase csk-1)
- ddr-1 (Discoidin domain-containing receptor A)
- ddr-2 (Discoidin domain-containing receptor tyrosine kinase B)
- dep-1 (Receptor-type tyrosine-protein phosphatase dep-1)
- drl-1 (Protein drl-1)
- F09G2.1 (Protein kinase domain-containing protein)
- F11E6.8 (Protein kinase domain-containing protein;Serine-threonine/tyrosine-protein kinase catalytic domain-containing protein)
- F22B3.8 (Tyrosine-protein kinase)
- F23C8.7 (Tyrosine-protein kinase)
- F26E4.5 (Tyrosine-protein kinase)
- F57B9.8 (Tyrosine-protein kinase)
- F59A3.8 (Tyrosine-protein kinase)
- F59F5.3 (Protein kinase domain-containing protein)
- flor-1 (Protein kinase domain-containing protein)
- flr-4 (Serine/threonine-protein kinase flr-4)
- frk-1 (Fer-related kinase 1)
- gldi-9 (Actin interacting protein 3-like C-terminal domain-containing protein)
- hir-1 (receptor protein-tyrosine kinase)
- K09B11.5 (Tyrosine-protein kinase)
- kin-14 (Tyrosine-protein kinase)
- kin-15 (Receptor-like tyrosine-protein kinase kin-15;receptor protein-tyrosine kinase)
- kin-16 (Receptor-like tyrosine-protein kinase kin-16)
- kin-21 (Tyrosine-protein kinase)
- kin-23 (pseudo)
- kin-24 (Tyrosine-protein kinase)
- kin-26 (Tyrosine-protein kinase)
- kin-30 (Protein kinase domain-containing protein)
- kin-32 (Inactive tyrosine-protein kinase kin-32)
- kin-5 (Tyrosine-protein kinase)
- kin-6 (pseudo)
- kin-9 (Protein kinase domain-containing protein)
- let-23 (Receptor tyrosine-protein kinase let-23;receptor protein-tyrosine kinase)
- M176.9 (Tyrosine-protein kinase)
- nipi-4 (Protein nipi-4)
- old-1 (Tyrosine-protein kinase receptor old-1)
- old-2 (receptor protein-tyrosine kinase)
- pat-4 (Integrin-linked protein kinase homolog pat-4)
- R05H5.4 (Tyrosine-protein kinase)
- R09D1.12 (Protein kinase domain-containing protein)
- R09D1.13 (Protein kinase domain-containing protein)
- R11E3.1 (Tyrosine-protein kinase)
- R151.1 (Protein kinase domain-containing protein)
- scd-2 (ALK tyrosine kinase receptor homolog scd-2)
- src-1 (Tyrosine protein-kinase src-1)
- src-2 (Tyrosine protein-kinase src-2)
- svh-2 (Tyrosine-protein kinase receptor svh-2)
- T06C10.3 (Tyrosine-protein kinase)
- T21G5.1 (Tyrosine-protein kinase)
- T25B9.4 (Tyrosine-protein kinase)
- T25B9.5 (Tyrosine-protein kinase)
- trf-1 (TNF Receptor Associated Factor (TRAF) homolog)
- trf-2 (MATH domain-containing protein)
- trk-1 (Protein kinase domain-containing protein)
- ver-1 (Protein ver-1)
- ver-3 (Tyrosine-protein kinase receptor ver-3)
- W01B6.5 (Tyrosine-protein kinase)
- Y116A8C.24 (Tyrosine-protein kinase)
- Y116A8C.38 (Tyrosine-protein kinase)
- Y38H6C.20 (Protein kinase domain-containing protein)
- Y39G8B.5 (Protein kinase domain-containing protein)
- Y43C5B.2 (Tyrosine-protein kinase)
- Y50D4B.6 (receptor protein-tyrosine kinase)
- Y52D5A.2 (Tyrosine-protein kinase)
- Y69E1A.3 (Tyrosine-protein kinase)
- ZC581.7 (Tyrosine-protein kinase)
- ZK622.1 (Tyrosine-protein kinase)

Category: Signaling: Y kinase
